GO term: regulation of ATP metabolic process
Species: Sus scrofa
Database: Gene Ontology annotations
Description: Any process that modulates the frequency, rate or extent of ATP metabolic process.
Identifier: GO:1903578
Synonyms: regulation of ATP metabolism
Parent terms: is a regulation of purine nucleotide metabolic process
Regulates: regulates ATP metabolic process
Child terms with annotated genes: regulation of glycolytic process (30); negative regulation of ATP metabolic process (17); positive regulation of ATP metabolic process (12); regulation of ATP biosynthetic process (9)
Aspect: biological process
Evidence codes: IEA electronic annotation

Genes annotated directly (1):
- FGD4 (FYVE, RhoGEF and PH domain containing 4): involved in, IEA

Further genes annotated to more specific terms (42):
CBFA2T3 TSPO VCP PRKAG3 PID1 ZBTB7A MLXIPL HIF1A PSEN1 SIRT6 PPP2CA ANTKMT FLCN PRKAG1 ACTN3 PRXL2C ATP5IF1 SPHK2 TREM2 ATPSCKMT HDAC4 PFKFB1 P2RX7 APP NUPR1
PPARA BEND3 SRC INS EP300 FIS1 FBP1 DNAJC30 NCOR1 TIGAR JMJD8 PARP1 PRKAA1 UCHL1 TRIM63 OGT SLC2A6
